Organism: Saccharomyces cerevisiae S288C
Source: Gene Ontology annotations
Aspect: cellular component
Evidence codes: IBA biological aspect of ancestor; IDA direct assay; IEA electronic annotation; IMP mutant phenotype; IPI physical interaction

Genes annotated directly (14):
- RPA12: part of, IDA PMID:11486042; IDA PMID:24153184; IPI PMID:26327374; IDA PMID:8417319; 2 more
- RPA135: part of, IDA PMID:11486042; IDA PMID:24153184; IPI PMID:26327374; IDA PMID:9837969; 1 more
- RPA14: part of, IDA PMID:11486042; IDA PMID:24153184; IPI PMID:26327374; IDA PMID:7768955; 1 more
- RPA190: part of, IDA PMID:11486042; IDA PMID:24153184; IPI PMID:26327374; IDA PMID:9837969; 2 more
- RPA34: part of, IDA PMID:11486042; IDA PMID:24153184; IPI PMID:26327374; IDA PMID:9121426; 2 more
- RPA43: part of, IDA PMID:11486042; IDA PMID:24153184; IPI PMID:26327374; IDA PMID:9837969; 2 more
- RPA49: part of, IDA PMID:11486042; IMP PMID:1409638; IDA PMID:24153184; IPI PMID:26327374; 2 more
- RPB10: part of, IDA PMID:1748681; IDA PMID:24153184; IPI PMID:26327374; IDA PMID:9837969; 2 more
- RPB5: part of, IDA PMID:11486042; IDA PMID:24153184; IPI PMID:26327374; IDA PMID:9837969; 2 more
- RPB8: part of, IDA PMID:11486042; IDA PMID:24153184; IPI PMID:26327374; IDA PMID:9837969; 1 more
- RPC10: part of, IDA PMID:1748681; IDA PMID:24153184; IPI PMID:26327374; IDA PMID:9837969; 1 more
- RPC19: part of, IDA PMID:11486042; IDA PMID:24153184; IPI PMID:26327374; IDA PMID:9837969; 1 more
- RPC40: part of, IDA PMID:11486042; IDA PMID:24153184; IPI PMID:26327374; IDA PMID:9837969; 2 more
- RPO26: part of, IDA PMID:11486042; IDA PMID:24153184; IPI PMID:26327374; IDA PMID:9837969; 2 more

GO term: RNA polymerase I complex
RNA polymerase I, one of three nuclear DNA-directed RNA polymerases found in all eukaryotes, is a multisubunit complex; typically it produces rRNAs. Two large subunits comprise the most conserved portion including the catalytic site and share similarity with other eukaryotic and bacterial multisubunit RNA polymerases. The remainder of the complex is composed of smaller subunits (generally ten or more), some of which are also found in RNA polymerase III and others of which are also found in RNA polymerases II and III. Although the core is competent to mediate ribonucleic acid synthesis, it requires additional factors to select the appropriate template.
Identifier: GO:0005736
Synonyms: DNA-directed RNA polymerase I complex
Parent terms: is a DNA-directed RNA polymerase complex; is a nuclear protein-containing complex; part of nucleolus
